# Neuroblastoma

Organism: Homo sapiens
Source: Enrichr library Elsevier Pathway Collection
Set type: genes taking part in a curated pathway
Resource: http://www.transgene.ru/disease-pathways/

Genes (131):
- ABCB1 (ATP binding cassette subfamily B member 1)
- ABCC1 (ATP binding cassette subfamily C member 1 (ABCC1 blood group))
- ADAM17 (ADAM metallopeptidase domain 17)
- AKT1 (AKT serine/threonine kinase 1)
- ALK (ALK receptor tyrosine kinase)
- ASCL1 (achaete-scute family bHLH transcription factor 1)
- BAD (BCL2 associated agonist of cell death)
- BCL2 (BCL2 apoptosis regulator)
- BDNF (brain derived neurotrophic factor)
- BIRC5 (baculoviral IAP repeat containing 5)
- BMI1 (BMI1 proto-oncogene, polycomb ring finger)
- BMP2 (bone morphogenetic protein 2)
- BMP4 (bone morphogenetic protein 4)
- BMP7 (bone morphogenetic protein 7)
- BRAF (B-Raf proto-oncogene, serine/threonine kinase)
- CADM1 (cell adhesion molecule 1)
- CASP8 (caspase 8)
- CCNB1 (cyclin B1)
- CCND1 (cyclin D1)
- CCND2 (cyclin D2)
- CDKN2A (cyclin dependent kinase inhibitor 2A)
- CHD5 (chromodomain helicase DNA binding protein 5)
- CRKL (CRK like proto-oncogene, adaptor protein)
- DBH (dopamine beta-hydroxylase)
- DDX1 (DEAD-box helicase 1)
- DLK1 (delta like non-canonical Notch ligand 1)
- DLL1 (delta like canonical Notch ligand 1)
- DLL4 (delta like canonical Notch ligand 4)
- E2F1 (E2F transcription factor 1)
- E2F2 (E2F transcription factor 2)
- E2F3 (E2F transcription factor 3)
- EGF (epidermal growth factor)
- EGFR (epidermal growth factor receptor)
- EP300 (EP300 lysine acetyltransferase)
- FOXO3 (forkhead box O3)
- GAB1 (GRB2 associated binding protein 1)
- GATA3 (GATA binding protein 3)
- GLI1 (GLI family zinc finger 1)
- GLI2 (GLI family zinc finger 2)
- GLI3 (GLI family zinc finger 3)
- GNAI1 (G protein subunit alpha i1)
- GRB2 (growth factor receptor bound protein 2)
- GSK3B (glycogen synthase kinase 3 beta)
- HAND2 (heart and neural crest derivatives expressed 2)
- HES1 (hes family bHLH transcription factor 1)
- HEY1 (hes related family bHLH transcription factor with YRPW motif 1)
- HOXD10 (homeobox D10)
- HPCAL1 (hippocalcin like 1)
- ID2 (inhibitor of DNA binding 2)
- IGF1 (insulin like growth factor 1)
- IGF1R (insulin like growth factor 1 receptor)
- IGF2 (insulin like growth factor 2)
- INHBA (inhibin subunit beta A)
- IRS1 (insulin receptor substrate 1)
- IRS2 (insulin receptor substrate 2)
- JAG1 (jagged canonical Notch ligand 1)
- JAK3 (Janus kinase 3)
- KDR (kinase insert domain receptor)
- KIF1B (kinesin family member 1B)
- MAML1 (mastermind like transcriptional coactivator 1)
- MAP2K1 (mitogen-activated protein kinase kinase 1)
- MAP2K2 (mitogen-activated protein kinase kinase 2)
- MAP2K3 (mitogen-activated protein kinase kinase 3)
- MAP2K4 (mitogen-activated protein kinase kinase 4)
- MAP2K6 (mitogen-activated protein kinase kinase 6)
- MAP2K7 (mitogen-activated protein kinase kinase 7)
- MAP3K1 (mitogen-activated protein kinase kinase kinase 1)
- MAP3K14 (mitogen-activated protein kinase kinase kinase 14)
- MAP3K5 (mitogen-activated protein kinase kinase kinase 5)
- MAPK1 (mitogen-activated protein kinase 1)
- MAPK14 (mitogen-activated protein kinase 14)
- MAPK3 (mitogen-activated protein kinase 3)
- MAPK8 (mitogen-activated protein kinase 8)
- MAX (MYC associated transcriptional regulator X)
- MCM7 (minichromosome maintenance complex component 7)
- MDK (midkine)
- MDM2 (MDM2 proto-oncogene)
- MIR10B (microRNA 10b)
- MIR34A (microRNA 34a)
- MSX1 (msh homeobox 1)
- MTOR (mechanistic target of rapamycin kinase)
- MYC (MYC proto-oncogene, bHLH transcription factor)
- MYCL (MYCL proto-oncogene, bHLH transcription factor)
- MYCN (MYCN proto-oncogene, bHLH transcription factor)
- NEUROD1 (neuronal differentiation 1)
- NFKBIA (NFKB inhibitor alpha)
- NGF (nerve growth factor)
- NGFR (nerve growth factor receptor)
- NKX2-2 (NK2 homeobox 2)
- NME1 (NME/NM23 nucleoside diphosphate kinase 1)
- NOTCH1 (notch receptor 1)
- NOTCH3 (notch receptor 3)
- NTF3 (neurotrophin 3)
- NTF4 (neurotrophin 4)
- NTRK1 (neurotrophic receptor tyrosine kinase 1)
- NTRK2 (neurotrophic receptor tyrosine kinase 2)
- NTRK3 (neurotrophic receptor tyrosine kinase 3)
- ODC1 (ornithine decarboxylase 1)
- PAX3 (paired box 3)
- PAX6 (paired box 6)
- PDGFRA (platelet derived growth factor receptor alpha)
- PDPK1 (3-phosphoinositide dependent protein kinase 1)
- PHOX2A (paired like homeobox 2A)
- PHOX2B (paired like homeobox 2B)
- PPM1D (protein phosphatase, Mg2+/Mn2+ dependent 1D)
- PTCH1 (patched 1)
- PTMA (prothymosin alpha)
- PTN (pleiotrophin)
- RAF1 (Raf-1 proto-oncogene, serine/threonine kinase)
- RAP1A (RAP1A, member of RAS oncogene family)
- RAPGEF1 (Rap guanine nucleotide exchange factor 1)
- RBPJ (recombination signal binding protein for immunoglobulin kappa J region)
- RET (ret proto-oncogene)
- RHOC (ras homolog family member C)
- SHC1 (SHC adaptor protein 1)
- SHC3 (SHC adaptor protein 3)
- SHH (sonic hedgehog signaling molecule)
- SMO (smoothened, frizzled class receptor)
- SOS1 (SOS Ras/Rac guanine nucleotide exchange factor 1)
- SOX10 (SRY-box transcription factor 10)
- SRC (SRC proto-oncogene, non-receptor tyrosine kinase)
- STAT3 (signal transducer and activator of transcription 3)
- SUFU (SUFU negative regulator of hedgehog signaling)
- TERT (telomerase reverse transcriptase)
- TH (tyrosine hydroxylase)
- TP53 (tumor protein p53)
- TRADD (TNFRSF1A associated via death domain)
- TRAF2 (TNF receptor associated factor 2)
- TRAF6 (TNF receptor associated factor 6)
- TWIST1 (twist family bHLH transcription factor 1)
- VEGFA (vascular endothelial growth factor A)
